Organism: Homo sapiens
Source: Enrichr library Rare Diseases GeneRIF ARCHS4 Predictions
Set type: genes associated with a disease
Resource: https://www.ncbi.nlm.nih.gov/gene/about-generif

Genes (200):
NOD2, OSCAR, N4BP1, LILRB2, C5AR1, CTSS, ITGAM, SLC43A2, IFI30, IFI44, ICAM1, SAMD9L, IFI35, CASP5, GBP2, SECTM1, PLEKHO1, IRF7, GMIP, DDX60L, APOBEC3A, AOAH, CD274, PARP10, IL27,
PTGS2, HLA-B, MMP19, SIGLEC1, RNF19B, NFKB2, OASL, CD68, LITAF, DHX58, OAS3, OAS1, CSF2RB, TNF, SOCS1, CYTH4, TNIP1, VASP, LGALS9, LILRB3, IRF1, HCK, CEBPB, TRAF1, STXBP2,
LAP3, FMNL1, SOD2, OAS2, IRAK2, PTAFR, ACSL1, LY96, THEMIS2, CYBB, LILRB1, LILRA3, PIK3AP1, NCF1B, CLEC4E, HCLS1, CCR5, CXCL8, MOB3C, RIGI, SIGLEC14, TAP1, CXCL11, GRN, HLA-A,
APOBR, ARRB2, STAT2, AMPD3, CCRL2, PARP12, NCF1, CXCL10, EPSTI1, CLEC4D, IFNGR2, ADGRE2, ISG20, ELF4, RNF149, IFIT3, NFKB1, PRKCD, NLRC4, PIM3, TYMP, IL1RN, LACTB, CXCL3, TRIM22,
NINJ1, CMPK2, TNFAIP8, PLEKHO2, NCF1C, SIRPA, SPI1, SIGLEC5, ZC3H12A, PIK3R5, MYD88, SLC2A6, EHD1, CD4, SAMD9, PLAUR, SUSD6, DTX3L, TICAM1, C3AR1, IFNB1, LILRA6, IFIT2, TNFAIP2, ADGRE1,
UNC93B1, PFKFB3, PLSCR1, USP18, ADORA2A, CCR1, GBP1, S100A12, MX1, LILRA5, MSC, RSAD2, BCL2A1, STAT1, CD40, LYN, PILRA, IL17RA, TLR8, IFIT1, APOL6, IL1B, TLR2, SOCS3, LCP2,
HERC6, PARP14, GPR84, COXFA4L3, NCF2, IL10RA, RELB, FGR, ARAP1, NEURL3, SQOR, CTSZ, AP5B1, ADAM8, MX2, SLC15A3, BACH1, ZNFX1, SLAMF7, LILRB4, TNFRSF1B, SERPINB2, MCEMP1, GPR132, PLBD1,
NPL, DRAM1, LCP1, CCR7, CASP4, TNFSF10, GBP4, ACOD1, HELZ2, TLR4, SBNO2, EMILIN2, HK3, PML, BCL3, STX11, NAMPT, ITGAX, AQP9, ALOX5, FCER1G, TCIRG1, SIGLEC9, IL10, TRIM25

Gene list: Amyopathic dermatomyositis
